# regulation of receptor clustering

Organism: Rattus norvegicus
Source: Gene Ontology annotations
Aspect: biological process
Evidence codes: ISO sequence orthology

Any process that modulates the frequency, rate or extent of receptor clustering.

Genes annotated directly (1):
- Gsn (gelsolin): involved in, ISO

Further genes annotated to more specific terms (30):
Cd81, Lama1, Zdhhc2, Sorbs1, Ssh1, Frrs1l, Tnfaip6, Crkl, Nsf, Shank3, Sorbs2, Lamc1, Shisa6, Musk, Slc7a11, Pick1, Git1, Lamb1, Dag1, Shisa7, Snx27, Gripap1, Agrn, Dlg4, Ppfia1,
Mesd, Lrp4, Ptn, Iqsec2, Fzd9

Identifier: GO:1903909
Parent terms: is a regulation of protein localization to membrane
Regulates: regulates receptor clustering
Child terms with annotated genes: regulation of glutamate receptor clustering (14); negative regulation of receptor clustering (2); positive regulation of receptor clustering (19); regulation of skeletal muscle acetylcholine-gated channel clustering (13)
